# hereditary breast ovarian cancer syndrome

Organism: Homo sapiens
Source: GenCC gene-disease validity submissions

Genes (4):
- BRCA1 (BRCA1 DNA repair associated): supportive (autosomal dominant, Orphanet) PMID:16112002 PMID:20301425
- BRCA2 (BRCA2 DNA repair associated): supportive (autosomal dominant, Orphanet) PMID:16112002 PMID:20301425
- RAD51C (RAD51 paralog C): supportive (autosomal dominant, Orphanet) PMID:20400964 PMID:21990120
- RAD51D (RAD51 paralog D): supportive (autosomal dominant, Orphanet) PMID:21822267

Identifier: MONDO:0003582
